vestibular schwannomatosis
Homo sapiens, DISEASES (Jensen lab), knowledge channel; confidence from 1 to 5

A schwannomatosis characterized by bilateral vestibular schwannomas or a combination of unilateral vestibular schwannomas, non-vestibular schwannomas, meningiomas, ependymomas, and specific eye abnormalities that has material basis in heterozygous mutation in the NF2 gene on chromosome 22q12.2. Eye abnormalities include juvenile subcapsular or cortical cataract, epiretinal membrane in a person less than 40 years old, and retinal hamartoma. This disease has been revised by international consensus. It was previously referred to as neurofibromatosis 2.

Identifier: DOID:0111252
Synonyms: ACN; acoustic neurofibromatosis; BANF; Bilateral Acoustic Neurinoma; bilateral acoustic neurinomas; bilateral acoustic neurofibromatoses
Parent terms: is a acoustic neuroma; is a schwannomatosis

Genes annotated directly (1):
- NF2 (NF2, moesin-ezrin-radixin like (MERLIN) tumor suppressor): confidence 5, MedlinePlus
